positive regulation of ERBB3 signaling pathway
Sus scrofa, Gene Ontology annotations

Any process that activates or increases the frequency, rate or extent of ERBB3 signaling pathway.

Identifier: GO:1905580
Synonyms: positive regulation of ERBB3 signalling pathway; positive regulation of HER3 signaling pathway; positive regulation of receptor tyrosine-protein kinase erbB-3 signaling pathway; up regulation of ERBB3 signaling pathway; up regulation of ERBB3 signalling pathway; up regulation of HER3 signaling pathway
Parent terms: is a positive regulation of ERBB signaling pathway; is a regulation of ERBB3 signaling pathway
Regulates: positively regulates ERBB3 signaling pathway
Aspect: biological process
Evidence codes: IEA electronic annotation

Genes annotated directly (1):
- RTN4 (reticulon 4): involved in, IEA
